PMC4608010-srep15184-s1.xls-geneSets HAN SATB1 TARGETS-HAN SATB1 TARGETS DN
Homo sapiens, Enrichr library Rummagene signatures

Study: PMC4608010
Set type: gene sets mined from supplementary tables of open-access papers
Resource: https://rummagene.com/

Labelled down (449):
WASHC4, HNRNPA1L3, LPAR1, RANGAP1, EFEMP1, SHTN1, RBCK1, MKNK2, ALG13, SLCO1B1, WNT5A, TOR1A, APOL3, PMP22, BNIP3, RAB8B, CNOT10, GGTLC1, COL6A2, SBF1, FLT1, IL1B, WDR83OS, SEC14L2, CYP51A1,
SETX, COL4A5, PLOD2, CASP4, IFIT3, ST13, IL7R, TGFB2, SLCO1B7, PRSS2, NUP50, PDE4D, SH3GLB2, IL18, ST13P5, AUP1, FYN, MMP1, SYNGR3, L3MBTL1, PAPSS2, CSPG5, EPB41L1, PDE10A, RAB11FIP2,
PCDH9, PPP2R2D, ARMC8, CDH19, BCAP29, CLDN1, CD34, BHLHE40, PRKAG2, ENO2, PHTF1, CALD1, SYNGR1, CASP1, PTPRF, RIMS2, TST, OSMR, ARL8B, MEGF9, CD40, ACAT2, INHBE, ZNF804A, ATXN10,
CDH6, MAFF, ST3GAL6, F3, PRSS1, ADM, INSIG2, GPR35, TPM1, TIGAR, RHOB, ATG7, DENND4A, HNRNPA1L2, DESI1, HYAL3, TSC1, EPB41L3, P4HA1, KLF5, CDH16, TXNRD2, CDS2, MFN1, ASPH,
HMGCS1, DNAJB12, SC5D, RRP15, APOL2, IL18R1, AIFM2, SAMHD1, CPD, TSPO, AHI1, SLC17A9, POLDIP3, IFNAR1, SERPINB8, TGFBI, CHST15, SRGN, VLDLR, IGFBP5, QKI, PDE8A, DENND5B, DCTN5, OAS1,
EEF1A2, RAB22A, DUSP1, LGALS8, CD164, APOL1, MBP, UTP20, EPM2AIP1, TMEM45A, SLC2A6, LZTFL1, ASL, CCNG2, JAK3, CTNNB1, SLC2A3, TPCN1, HOXB7, CXADR, EIF2AK3, RBX1, SGPL1, DNAJB6, GOLGA2,
SQSTM1, APOL4, CD24, CHRDL1, RANBP2, FKBP1A, HSPA2, ZRANB2, GRAMD2B, PPP6R2, NEDD9, FBXO10, MYL9, PRMT6, ANTXR1, SQLE, PLPP3, RAB11FIP1, MCAM, ST13P4, ANKRD1, LSS, FSTL1, DHCR24, ADSL,
PTGS2, PDE4B, PRSS3P2, CENATAC, PLAC1, TOB2, GRAP2, TMEM45B, G3BP1, XBP1, PLXNB2, ATP11B, CA12, MAT2A, CLDN10, SFN, ZAP70, REEP3, RBM19, NDRG1, ATP13A2, NELL2, B3GALNT1, QPCT, FKBP1C,
ATRN, CALU, TNS1, ULBP3, CDH1, RRP7BP, PUS7, MX1, TCF7L2, EDRF1, OGG1, NEDD4, PCSK5, GPNMB, TTPAL, RARG, ITPR1, PDCD4, CASP7, GGTLC2, GSTM3, RPS6KA2, STXBP6, STXBP1, MX2,
APOC1, ARNT2, IL6, TBL1X, TTC38, MMP10, CERK, BCHE, RABAC1, CCPG1, TOX, F2RL2, ADGRG6, TOR1B, NKTR, PIK3CD, ISG20, PDGFRL, TNFSF15, FICD, SAMM50, PELI2, GTSE1, CASP5, PRSS3,
DDX10, RRP7A, HNRNPA1, VPS13C, BST2, MAGEB2, NAGA, PDXK, MITF, DNAJB9, PLAT, EIF3A, SCO2, LIMCH1, CRY1, LTBP1, AK4P3, MCMBP, ATM, HRH1, TCIM, SAP30L, MLLT11, TCEA2, RASGRF1,
DNAJC6, MYO1D, INHBA, NNMT, NUDT13, SHFL, IFIT2, KISS1, MCOLN3, NPC1, LRRC42, FADS3, ENG, TFAP2C, STC1, MAPK8IP2, PPME1, LAMB2, PTPRE, LIPA, LIF, ACO2, NACC2, PYROXD1, SLC16A1,
SPTBN1, AK4, SLC33A1, LAMA5, CCL2, TMEM158, NME1, TNFRSF21, CDH4, M6PR, BRD1, MAGEB1, DNAJB4, RETREG1, KAT6B, GNAI1, GGT2P, CEMIP, SLCO1B3, RPL23, TRMT61A, TBL1Y, SLC7A11, CELSR1, NR3C1,
GLRX, LDOC1, SDC2, DENND1A, TUBA4A, NINJ2, ALG12, MAGEB4, SORL1, ULBP1, ULBP2, RC3H2, UCP2, HMGCR, PXDN, MAPK11, MPZL2, CITED2, TPCN2, SULT1C2, FZD4, NEO1, GRK5, IGF2R, UAP1L1,
HDAC4, TFF1, NDUFA6, CD82, CDH3, EPAS1, PIR, CTSZ, NDUFV2, PMM1, ZNF202, KLF7, CAMSAP2, CXCL1, OAS3, KIAA0930, ZCCHC24, RNF41, DDIT4, SLC25A17, SLC1A1, FAM149B1, CYP26B1, EVI2B, CSF2RA,
GGT1, GPR21, CEMIP2, TAP1, ECHDC1, CXCL3, CRYBB2, ARFGAP3, PACSIN2, N4BP2L2, FHL1, MCAT, NCOA3, RBKS, MICALL1, GALNT1, RND3, IL11, CXCL2, SFXN3, IL13RA2, GABRA2, SHOC2, MGST1, CSTA,
SPAG4, RABL2A, ADARB1, ALDOC, PTK6, GGTLC3, ATP13A3, NR2F1, SLC2A14, LAMB1, NOL3, LATS1, DDAH1, ZNF35, KRT81, BMP3, HLA-DOA, BASP1, RABL2B, CRELD2, ZDHHC3, OSTM1, TAF1B, NCAPH2, BDNF,
MATN2, STX3, PSMB7, WASF3, WDR77, TMEM132A, SERPINH1, GGT3P, HYI, SLC30A1, HTR2C, FNDC3B, BRMS1, SLPI, ACAA1, MSMO1, SHANK2, TMEM218, CHST3, AP1M2, ADGRE1, FST, YIPF6, GGCX
